Organism: Homo sapiens
Source: MSigDB 2026.2.Hs, GO biological process

Members (7):
BUB1, NAA50, CDK11B, SGO2, SGO1, NAA10, BOD1

Set: GOBP_MITOTIC_SISTER_CHROMATID_COHESION_CENTROMERIC
mitotic sister chromatid cohesion, centromeric
Exact source: GO:0071962
